# MP_ABNORMAL_PH_REGULATION

Organism: Mus musculus
Source: MSigDB 2026.2.Mm, Mammalian Phenotype Ontology

anomaly in the function of the buffer systems of the body in combination with the respiratory and renal systems that control the relative acidity or alkalinity of the body, as measured by the concentration of hydrogen ion

Members (44):
Atp6v0a4, Atp6v1b1, Atp7a, Bsnd, Cacna1c, Car2, Clcnkb, Cul3, Edn2, Ednrb, Ercc1, Foxi1, Gpr4, Hacd2, Hif1an, Hprt1, Insr, Kcnj1, Klhl3, Mmut, mt-Nd6, Nos1, Oxct1, Ren1, Rhcg,
Ryr1, Scnn1b, Sh3glb2, Slc12a1, Slc12a7, Slc22a14, Slc26a7, Slc4a1, Slc4a10, Slc4a3, Slc4a4, Slc4a5, Slc4a7, Slc9a3, Slc9a9, Sod2, Stk39, Tmem38b, Wnk4

Exact source: MP:0004043
